Organism: Xenopus tropicalis
Source: Gene Ontology annotations
Aspect: molecular function
Evidence codes: IBA biological aspect of ancestor; IEA electronic annotation

Genes annotated directly (4):
- gpat2: enables, IBA
- gpam: enables, IEA; IBA
- gpat4: enables, IEA
- chchd2 (coiled-coil-helix-coiled-coil-helix domain-containing 2): enables, IEA

GO term: glycerol-3-phosphate O-acyltransferase activity
Catalysis of the reaction: an acyl-CoA + sn-glycerol 3-phosphate = a 1-acyl-sn-glycero-3-phosphate + CoA.
Identifier: GO:0004366
Parent terms: is a acyltransferase activity, transferring groups other than amino-acyl groups
